Transcription factor: CEBPE (CCAAT enhancer binding protein epsilon)
Species: Homo sapiens
Database: ChEA3 tissue library, lymphatic
Content: genes co-expressed with the factor in samples of this tissue

Co-expressed genes (300):
EGLN2, RETN, SMARCD2, ABTB1, SSU72, ARHGAP4, C16orf86, GPSM3, TRIR, OCM, USF1, USF2, DEF6, GSDMD, GDPD5, CNPY3, HEXD, AIP, LBH, COTL1, SART1, TSC22D4, TNFRSF14, AC012314.1, AC012314.2,
AC012314.3, AC012314.4, AC012314.5, AC012314.6, REXO4, SPI1, WAS, RPS17, SAP25, ACSS1, CCDC88B, ARFGAP2, R3HDM4, RPS3A, RPL9P8, GRK2, TAFAZZIN, S100A12, EEF1G, RPL36A, RNF220, RNASET2, RGL2, LIMD2, LAMTOR4,
CIRBP, EFHD2, CR2, SSBP4, DPP7, CSNK1G2, CCM2, CDK2AP2P3, TSSK6, RSAD1, VAV1, DCAF15, OGFR, GRK6, CSK, TBC1D10C, EIF3G, GTPBP6, RENBP, EHBP1L1, C17orf100, RPS7, BRMS1, EXOC3, UBXN1,
ARHGAP45, UBTF, CH507-9B2.9, SEPTIN9, GMEB2, ANKRD13D, MAF1, FAM187B, FAM78A, IRF3, LRCH4, DNASE1L3, TMEM203, CD300A, CYTH4, TRAV34, LIME1, LPAR2, PARP10, CTBP1, GDPD3, RP11-889L3.1, MEOX1, CD1D, RAB4B,
TMEM259, PPM1M, ARAP1, RPSA, STAT5A, PLCB2, PABPN1, PRR14, CARMIL2, BTBD2, NR5A1, STMN3, PFDN5, TRADD, RPL19, PCED1A, MARCHF9, RPL6, ARHGAP27, CDK5RAP3, AIF1, SPSB3, AL513523.1, AL513523.2, IGLV3-24,
UNC93B1, RPS6, TP53I13, GTF3A, RPL12, ENGASE, EEF1B2, STK11, FO538757.1, SEPTIN1, RPS20, DYNLL2, CARS2, GDPD2, HCLS1, FAAP100, C1orf162, CAPS, NCF1C, ABHD17A, SLC25A6, PTP4A3, SNRNP70, ARFRP1, LDLRAP1,
SIRT7, GMIP, SIGIRR, ARRB2, RPL38, SCT, NCF1, TAF1C, AKAP17A, MAP2K2, RP11-925D8.1, LGALS2, ICAM3, CCDC172, RAB24, HCK, TRAPPC6A, HLA-F, FCHSD1, CAPN10, NADK, AGER, CDK11B, S1PR4, RPL39,
FBL, EIF3D, NCF1B, YPEL3, DPH7, PWWP2B, RP11-407P18.1, RPS26, PSME3IP1, RINL, CNPPD1, ATG16L2, RNPEPL1, CHKB, ANKRD66, DGKZ, ENTR1, RXRB, ARRDC1, KCTD2, ANO9, SF3A2, NLRP9P1, DEFA1B, ZBTB22,
MAP4K1, DPEP2, HK3, RPS12, MKRN1, OSCAR, RPL27, SOWAHD, BEX5, TNIP1, TMPRSS5, SLC12A9, MXD4, PITHD1, CCDC22, SIT1, GIGYF1, VARS2, RPS4X, AMHR2, KLK14, RPL29, DNAJC4, FAM151A, DUTP6,
FAM89B, RNF31, AC079325.6, PTGES2, DENND1C, FAU, TBC1D28, RBM6, INTS11, PDLIM2, FHOD1, C1QA, MSL3, TSPAN16, DEFA3, ERCC5, RP11-974F13.1, FAM193B, ARHGEF1, RP11-631M6.2, RANBP3, NAGK, TRMT2A, CLC, ARHGAP30,
CHMP7, AC138035.3, AKAP8L, ACP5, CTA-963H5.5, DRAP1, CTDSP1, OSBPL7, RASAL3, SEMA7A, TACC3, PNMA5, SRRT, NSUN5P2, SIPA1, RPL36, EMID1, CIB1, CTRL, RPL7P51, NFKB2, RHOT2, HDAC10, RP11-2C24.9, RPL23AP42,
CHKB-CPT1B, TBC1D3G, STAT6, PPP6R1, RPL27A, KASH5, FASTK, KRTAP21-4P, DEFA4, PDE6H, SYTL1, CEACAM3, TMC8, NFKBIE, DDX54, SH2B1, MLLT6, PPP2R3B, CELA1, NSA2, FDXR, OXLD1, NOSIP, EML3, ELANE
